PRDM1 (Homo sapiens): relations recorded in curated interaction databases

PRDM1 interacts with A2M (IntAct) [PMID 32814053]; AGK (IntAct/BioGRID) [PMID 35140242]; ATXN1 (IntAct/BioGRID/HPRD) [PMID 16713569]; ATXN1L (IntAct/BioGRID) [PMID 35140242]; BCOR (IntAct/BioGRID) [PMID 35140242]; BMX (IntAct/BioGRID) [PMID 28514442, 33961781]; CDC37 (IntAct) [PMID 22939624]; CFTR (IntAct) [PMID 35156780]; CIC (IntAct/BioGRID) [PMID 35140242]; DLG1 (IntAct/BioGRID) [PMID 28514442]; DNM2 (IntAct) [PMID 32814053]; DPYSL3 (IntAct/BioGRID) [PMID 28514442, 33961781]; EHMT2 (BioGRID) [PMID 14985713, 19124609, 22733990]; ELAVL1 (BioGRID) [PMID 19322201]; FANCM (BioGRID) [PMID 33961781]; FBN2 (IntAct/BioGRID) [PMID 35140242]; FBRSL1 (IntAct/BioGRID) [PMID 35140242]; FOXP1 (IntAct/BioGRID) [PMID 35140242]; GSE1 (IntAct/BioGRID) [PMID 35140242]; GTF2I (BioGRID) [PMID 26823144]; H1-1 (BioGRID) [PMID 14985713]; H3C13 (BioGRID) [PMID 14985713]; H3C14 (BioGRID) [PMID 14985713]; H3C15 (BioGRID) [PMID 14985713]; HDAC1 (BioGRID) [PMID 19124609, 22733990].
PRDM1 interacts with HDAC2 (BioGRID) [PMID 10713181, 12626569, 19124609, 22555612, 22733990]; HMG20A (IntAct/BioGRID) [PMID 35140242]; HMG20B (IntAct/BioGRID) [PMID 35140242]; HNF1B (BioGRID) [PMID 35140242]; HSP90AA1 (BioGRID) [PMID 22939624]; HSP90AB1 (IntAct) [PMID 22939624]; HSPA5 (BioGRID) [PMID 26823144]; HSPA9 (BioGRID) [PMID 26823144]; HSPD1 (IntAct/BioGRID) [PMID 26823144, 35140242]; IFNL1 (IntAct) [PMID 22058416]; IKZF3 (BioGRID) [PMID 26823144]; IRF1 (BioGRID) [PMID 19828629]; IRF2 (BioGRID) [PMID 19828629]; IRF4 (HPRD) [PMID 11342629]; KDM1A (BioGRID) [PMID 19124609]; KDM2B (IntAct/BioGRID) [PMID 35140242]; KIZ (BioGRID) [PMID 33961781]; MS4A1 (BioGRID) [PMID 22167754]; NCOR1 (IntAct/BioGRID) [PMID 35140242]; NCOR2 (IntAct/BioGRID) [PMID 35140242]; NFIA (IntAct/BioGRID) [PMID 35140242]; NFIB (IntAct) [PMID 35140242]; NFIC (IntAct/BioGRID) [PMID 35140242]; NFIX (BioGRID) [PMID 35140242]; PAX5 (BioGRID) [PMID 35140242].
PRDM1 interacts with PCCB (IntAct/BioGRID) [PMID 35140242]; PCGF1 (IntAct/BioGRID) [PMID 35140242]; PCGF5 (IntAct/BioGRID) [PMID 35140242]; PFDN4 (IntAct/BioGRID) [PMID 35140242]; PIAS1 (IntAct/BioGRID) [PMID 22555612]; PRKAG3 (BioGRID) [PMID 31900314]; PRMT5 (BioGRID) [PMID 18992153, 22733990]; PRMT7 (BioGRID) [PMID 18992153]; RAD54L2 (IntAct/BioGRID) [PMID 35140242]; RCOR1 (IntAct/BioGRID) [PMID 35140242]; RCOR3 (IntAct/BioGRID) [PMID 35140242]; RRAS (IntAct/BioGRID) [PMID 28514442]; SENP1 (BioGRID) [PMID 21722636]; SRC (IntAct/BioGRID) [PMID 28514442, 33961781]; SSBP1 (IntAct/BioGRID) [PMID 35140242]; ST13 (IntAct/BioGRID) [PMID 24981860]; SUMO1 (IntAct) [PMID 22555612]; TBL1X (IntAct/BioGRID) [PMID 35140242]; TCF7L2 (IntAct/BioGRID) [PMID 35140242]; TIMM10 (IntAct/BioGRID) [PMID 35140242]; TIMM10B (IntAct/BioGRID) [PMID 35140242]; TIMM13 (IntAct/BioGRID) [PMID 35140242]; TIMM29 (IntAct/BioGRID) [PMID 35140242]; TIMM9 (IntAct/BioGRID) [PMID 35140242]; TLE1 (IntAct/BioGRID/HPRD) [PMID 9887105, 35140242].
PRDM1 interacts with TLE2 (BioGRID/HPRD) [PMID 9887105]; TLE3 (IntAct/BioGRID) [PMID 35140242]; TLE4 (IntAct/BioGRID) [PMID 35140242]; TLE5 (IntAct/BioGRID/HPRD) [PMID 9887105, 35140242]; TOR1A (IntAct) [PMID 32814053]; TRPS1 (IntAct/BioGRID) [PMID 35140242]; UBE4A (IntAct/BioGRID) [PMID 28514442, 33961781]; VIRMA (BioGRID) [PMID 29507755]; ZBTB32 (BioGRID) [PMID 22851713]; ZFHX4 (IntAct/BioGRID) [PMID 35140242]; ZNF503 (IntAct/BioGRID) [PMID 35140242]; ZNF608 (IntAct/BioGRID) [PMID 35140242]; ZNF609 (IntAct/BioGRID) [PMID 35140242]; ZNF703 (IntAct/BioGRID) [PMID 35140242].